Organism: Homo sapiens
Source: Human Phenotype Ontology gene annotations

Genes with this phenotype in their diseases (1):
- PIK3R1 (phosphoinositide-3-kinase regulatory subunit 1): Activated PI3K-delta syndrome 2 (ORPHA:693681, occasional)

Phenotype: Chronic intestinal candidiasis
Persistent overgrowth of Candida albicans in the gastrointestinal tract.
Identifier: HP:0005411
Parent terms: is a Recurrent mucocutaneous candidiasis
